Disease: lissencephaly 6 with microcephaly
Species: Homo sapiens
Database: GenCC gene-disease validity submissions
Identifier: MONDO:0014534

Genes (1):
- KATNB1 (katanin regulatory subunit B1): moderate (autosomal recessive, Ambry Genetics); definitive (autosomal recessive, Illumina) PMID:25521378 PMID:25521379; strong (autosomal recessive, Labcorp Genetics (formerly Invitae)) PMID:25521378 PMID:25521379; strong (autosomal recessive, G2P) PMID:25521378 PMID:25521379; 1 more
